Disease: Testicular Teratoma
Species: Homo sapiens
Database: Rat Genome Database disease ontology annotations
Identifier: DOID:9005592
Parent terms: is a teratoma; is a Testicular Neoplasms
Evidence codes: IAGP association of genotype and phenotype

Genes annotated directly (1):
- MED12 (mediator complex subunit 12): IAGP from ClinVar PMID:25741868
